Organism: Homo sapiens
Source: Harmonizome dataset NURSA Protein-Protein Interactions
Set type: interacting protein
Association: protein-protein associations by co-occurrence of proteins in complexes recovered using IP-MS
Measurement: protein complex by immuno-precipitation followed by mass spectrometry

Genes (1):
- C1orf226 (chromosome 1 open reading frame 226)

Gene list: NOS1AP
nitric oxide synthase 1 (neuronal) adaptor protein. This gene encodes a cytosolic protein that binds to the signaling molecule, neuronal nitric oxide synthase (nNOS). This protein has a C-terminal PDZ-binding domain that mediates interactions with nNOS and an N-terminal phosphotyrosine binding (PTB) domain that binds to the small monomeric G protein, Dexras1. Studies of the related mouse and rat proteins have shown that this protein functions as an adapter protein linking nNOS to specific targets, such as Dexras1 and the synapsins. Alternative splicing results in multiple transcript variants encoding different isoforms. [provided by RefSeq, Sep 2009] (NCBI Entrez Gene Database, 9722)
Link: http://www.ncbi.nlm.nih.gov/gene/9722
